Organism: Bos taurus
Source: Gene Ontology annotations
Aspect: biological process
Evidence codes: IEA electronic annotation

Genes annotated directly (2):
- ACE (angiotensin I converting enzyme): involved in, IEA
- IL1B (interleukin 1 beta): involved in, IEA

GO term: negative regulation of gap junction assembly
Any process that stops, prevents or reduces the frequency, rate or extent of gap junction assembly.
Identifier: GO:1903597
Synonyms: down regulation of gap junction assembly; down-regulation of gap junction assembly; downregulation of gap junction assembly
Parent terms: is a negative regulation of cell junction assembly; is a regulation of gap junction assembly
Regulates: negatively regulates gap junction assembly
